Curated Gene Ontology annotations of one organism
Evidence codes: ISS sequence or structural similarity

alpha,alpha-trehalose-phosphate synthase (UDP-forming) activity (molecular function, GO:0003825)
- otsA (Trehalose-6-phosphate synthase): enables, ISS

Organism: Pseudomonas savastanoi
